# chromosome condensation

Organism: Candida albicans SC5314
Source: Gene Ontology annotations
Aspect: biological process
Evidence codes: IBA biological aspect of ancestor; IEA electronic annotation

The progressive compaction of dispersed interphase chromatin into threadlike chromosomes prior to mitotic or meiotic nuclear division, or during apoptosis, in eukaryotic cells.

Genes annotated directly (2):
- HHO1 (histone): involved in, IBA
- YCS4 (condensin subunit): acts upstream of or within, IEA

Further genes annotated to more specific terms (6):
CAALFM_CR02770CA, TOP2, SMC4, HTA1, YCG1, BRN1

Identifier: GO:0030261
Synonyms: eukaryotic chromosome condensation; nuclear chromosome condensation
Parent terms: is a chromosome organization
Child terms with annotated genes: mitotic chromosome condensation (7); meiotic chromosome condensation (1)
